Compound: quinidine
Species: Homo sapiens
Database: DSigDB
Evidence: PubChem bioassay activity

Targets (2):
- KCNH2 (potassium voltage-gated channel subfamily H member 2): Potency 7.9433 uM
- NR1I2 (nuclear receptor subfamily 1 group I member 2): Potency 31.6228 uM
